Organism: Mus musculus
Source: Mouse Genome Informatics, Mammalian Phenotype annotations of single-gene genotypes

Genes whose perturbation gives this phenotype (6):
- C2cd5 (C2 calcium-dependent domain containing 5): C2cd5<Gt(IST12020E4)Tigm>/C2cd5<Gt(IST12020E4)Tigm> PMID:29378832
- Crtc2 (CREB regulated transcription coactivator 2): Crtc2<tm1Mmy>/Crtc2<tm1Mmy> PMID:20133702
- Foxa3 (forkhead box A3): Foxa3<tm1Khk>/Foxa3<tm1Khk> PMID:11546810
- Gls2 (glutaminase 2 (liver, mitochondrial)): Gls2<em1Xen>/Gls2<em1Xen> PMID:29578539
- Or4m1 (olfactory receptor family 4 subfamily M member 1): Or4m1<em1Tshu>/Or4m1<em1Tshu> PMID:31230984
- Pygl (liver glycogen phosphorylase): Pygl<tm1a(KOMP)Wtsi>/Pygl<tm1a(KOMP)Wtsi> PMID:31701076

Phenotype: decreased hepatic glucose production
decreased production of glucose in the liver
Identifier: MP:0020103
Parent terms: is a abnormal hepatic glucose production
